Set: gcg
Organism: Homo sapiens
Source: Harmonizome dataset GeneRIF Biological Term Annotations
Set type: biological term
Association: gene-biological term associations from literature-supported statements describing functions of genes
Measurement: association by literature curation
glucagon. The protein encoded by this gene is actually a preproprotein that is cleaved into four distinct mature peptides. One of these, glucagon, is a pancreatic hormone that counteracts the glucose-lowering action of insulin by stimulating glycogenolysis and gluconeogenesis. Glucagon is a ligand for a specific G-protein linked receptor whose signalling pathway controls cell proliferation. Two of the other peptides are secreted from gut endocrine cells and promote nutrient absorption through distinct mechanisms. Finally, the fourth peptide is similar to glicentin, an active enteroglucagon. [provided by RefSeq, Jul 2008] (NCBI Entrez Gene Database, 2641)

Genes (6):
- GCG (glucagon)
- IL18 (interleukin 18)
- NTSR1 (neurotensin receptor 1)
- PABPC1P2 (poly(A) binding protein cytoplasmic 1 pseudogene 2)
- PABPN1 (poly(A) binding protein nuclear 1)
- TNP1 (transition protein 1)
